Set: trpv5
Organism: Homo sapiens
Source: Harmonizome dataset GeneRIF Biological Term Annotations
Set type: biological term
Association: gene-biological term associations from literature-supported statements describing functions of genes
Measurement: association by literature curation
transient receptor potential cation channel, subfamily V, member 5. This gene is a member of the transient receptor family and the TrpV subfamily. The calcium-selective channel encoded by this gene has 6 transmembrane-spanning domains, multiple potential phosphorylation sites, an N-linked glycosylation site, and 5 ANK repeats. This protein forms homotetramers or heterotetramers and is activated by a low internal calcium level. [provided by RefSeq, Jul 2008] (NCBI Entrez Gene Database, 56302)

Genes (13):
FKBP4, KL, MCOLN3, NHERF2, NME2, PHPT1, PTH, SGK1, TRPV2, TRPV5, TRPV6, WNK3, WNK4
